Unilateral breast hypoplasia
Homo sapiens, Human Phenotype Ontology gene annotations

Underdevelopment of the breast on one side only.

Identifier: HP:0012813
Synonyms: One underdeveloped breast
Parent terms: is a Breast hypoplasia

Genes with this phenotype in their diseases (3):
- USP9X (ubiquitin specific peptidase 9 X-linked): intellectual developmental disorder, X-linked 99, syndromic, female-restricted (OMIM:300968, 5/17)
- ACTB (actin beta): Becker Nevus Syndrome (OMIM:604919)
- EFNB1 (ephrin B1): craniofrontonasal syndrome (OMIM:304110, 1/5)
